Organism: Mus musculus
Source: DoRothEA
Confidence scale: A (highest, curated) to E (lowest, predicted from motifs or co-expression)

Confidence A, negative mode of regulation (3):
- Epo (erythropoietin)
- Foxc1 (forkhead box C1)
- Il12rb2 (interleukin 12 receptor, beta 2)

Confidence A, positive mode of regulation (68):
Abcc2, Apba1, Arnt2, Atp2b1, Atxn10, Bcas3, Blcap, Bpifb1, Cd40lg, Cd8a, Cd8b1, Cdh1, Cdx2, Edn1, Egfr, Epha7, Epor, Erg, Esr1, Fbxo11, Fn1, Fndc3b, Galnt10, Gcnt4, Greb1,
Grm7, Ifng, Il13, Il2ra, Il4, Il4ra, Il5, Itpk1, Kmt2e, Maf, Mdm2, Myc, Myrip, Ncoa3, Neto1, Nfkb1, Nrcam, Pde3a, Pde7b, Pparg, Rbms1, Rhoh, Septin7, Sh3kbp1, Slc24a3,
Slco4c1, Slit2, Spef2, Sst, St8sia6, Svil, Tcf7l2, Tek, Tet2, Tff1, Tgfbr3, Tlr5, Ust, Vapb, Zeb1, Zfp217, Zfp507, Zxdc

Transcription factor: Gata3 (GATA binding protein 3)
